NFRKB (Homo sapiens): relations recorded in curated interaction databases

NFRKB interacts with ACTB (BioGRID) [PMID 33961781]; ACTL6A (BioGRID/HPRD) [PMID 16230350, 17721549]; ACTR5 (IntAct/BioGRID/HPRD) [PMID 16230350, 17721549, 26344197, 26496610]; ACTR6 (HPRD) [PMID 16230350]; ACTR8 (IntAct/BioGRID/HPRD) [PMID 16230350, 17721549, 24981860, 26344197]; ADRM1 (IntAct) [PMID 18922472]; AR (IntAct/BioGRID) [PMID 33640491]; ASF1A (BioGRID) [PMID 34079125]; BAG2 (BioGRID) [PMID 33961781]; BCL7C (IntAct/BioGRID) [PMID 28514442]; BRD2 (BioGRID) [PMID 31753913]; BRD3 (BioGRID) [PMID 30554943, 31753913]; BRD8 (HPRD) [PMID 16230350]; C11orf87 (BioGRID) [PMID 33961781]; C3orf52 (BioGRID) [PMID 33961781]; CARD8 (IntAct/BioGRID) [PMID 26186194, 28514442, 33961781]; CARD9 (IntAct/BioGRID) [PMID 26186194, 28514442]; CAV3 (IntAct/BioGRID) [PMID 28514442, 33961781]; CBX3 (BioGRID) [PMID 34079125]; CCDC102B (IntAct/BioGRID) [PMID 28514442]; CCNDBP1 (IntAct/BioGRID) [PMID 26186194, 28514442, 33961781]; CDC37 (IntAct) [PMID 22939624]; CIAO1 (BioGRID) [PMID 37689310]; COIL (BioGRID) [PMID 34079125]; CPSF6 (BioGRID) [PMID 35271311].
NFRKB interacts with CRYAA (BioGRID) [PMID 33961781]; CSNK2B (BioGRID) [PMID 35271311]; CTLA4 (BioGRID) [PMID 33961781]; CUL2 (IntAct/BioGRID) [PMID 21145461]; DDAH2 (BioGRID) [PMID 35831314]; DLK1 (IntAct/BioGRID) [PMID 26186194, 28514442, 33961781]; DMAP1 (HPRD) [PMID 16230350]; DYNLT1 (BioGRID) [PMID 26638075]; ELF1 (IntAct/BioGRID) [PMID 35140242]; ELF2 (IntAct/BioGRID) [PMID 35140242]; ELF4 (IntAct/BioGRID) [PMID 35140242]; EMILIN1 (IntAct/BioGRID) [PMID 28514442, 33961781]; EP400 (HPRD) [PMID 16230350]; EPC1 (HPRD) [PMID 16230350]; EPHB3 (IntAct/BioGRID) [PMID 21988832]; ESR1 (IntAct/BioGRID) [PMID 31527615]; ESR2 (BioGRID) [PMID 29509190]; ETS1 (IntAct/BioGRID) [PMID 35140242]; EWSR1 (BioGRID) [PMID 24999758]; FBXO38 (BioGRID) [PMID 30804394]; FEV (IntAct/BioGRID) [PMID 35140242]; FMR1 (IntAct) [PMID 31413325]; GSTT2B (BioGRID) [PMID 35831314]; GTF2I (BioGRID) [PMID 24981860]; H2BC10 (BioGRID) [PMID 34079125].
NFRKB interacts with H2BC4 (BioGRID) [PMID 34079125]; H2BC6 (BioGRID) [PMID 34079125]; H2BC7 (BioGRID) [PMID 34079125]; H2BC8 (BioGRID) [PMID 34079125]; H3-3A (BioGRID) [PMID 36089195]; H3-3B (BioGRID) [PMID 36089195]; H3C1 (BioGRID) [PMID 36089195]; H3C10 (BioGRID) [PMID 36089195]; H3C11 (BioGRID) [PMID 36089195]; H3C12 (BioGRID) [PMID 36089195]; H3C2 (BioGRID) [PMID 36089195]; H3C3 (BioGRID) [PMID 36089195]; H3C4 (BioGRID) [PMID 36089195]; H3C6 (BioGRID) [PMID 36089195]; H3C7 (BioGRID) [PMID 36089195]; H3C8 (BioGRID) [PMID 36089195]; H4C1 (BioGRID) [PMID 30804502]; H4C11 (BioGRID) [PMID 30804502]; H4C12 (BioGRID) [PMID 30804502]; H4C13 (BioGRID) [PMID 30804502]; H4C14 (BioGRID) [PMID 30804502]; H4C15 (BioGRID) [PMID 30804502]; H4C16 (BioGRID) [PMID 30804502]; H4C2 (BioGRID) [PMID 30804502]; H4C3 (BioGRID) [PMID 30804502].
NFRKB interacts with H4C4 (BioGRID) [PMID 30804502]; H4C5 (BioGRID) [PMID 30804502]; H4C6 (BioGRID) [PMID 30804502]; H4C8 (BioGRID) [PMID 30804502]; H4C9 (BioGRID) [PMID 30804502]; HNF1B (IntAct/BioGRID) [PMID 35140242]; HNF4A (IntAct/BioGRID) [PMID 35140242]; HSP90AA1 (BioGRID) [PMID 22939624]; HSP90AB1 (IntAct) [PMID 22939624]; IFI35 (BioGRID) [PMID 33961781]; IL20RA (IntAct/BioGRID) [PMID 28514442, 33961781]; IL22RA1 (BioGRID) [PMID 33961781]; ING3 (HPRD) [PMID 16230350]; INO80 (BioGRID) [PMID 17721549, 21303910, 22939629, 24981860, 25194926, 26344197 and 2 more]; INO80B (IntAct/BioGRID/HPRD) [PMID 16230350, 17721549, 28561026]; INO80C (BioGRID/HPRD) [PMID 16230350, 17721549, 33961781]; INO80D (IntAct/BioGRID/HPRD) [PMID 16230350, 17721549, 24981860]; INO80E (IntAct/BioGRID/HPRD) [PMID 16230350, 17721549, 18922472, 21303910, 24981860, 26344197 and 1 more]; IPO7 (BioGRID) [PMID 22863883]; KAT5 (HPRD) [PMID 16230350]; KBTBD4 (BioGRID) [PMID 33417871]; KCNE3 (BioGRID) [PMID 33961781]; KLF15 (IntAct/BioGRID) [PMID 35016035, 35140242]; KLF16 (IntAct/BioGRID) [PMID 35140242]; KLF3 (IntAct/BioGRID) [PMID 35140242].
NFRKB interacts with KLF8 (IntAct/BioGRID) [PMID 35140242]; KLHL40 (IntAct/BioGRID) [PMID 28514442]; KPTN (IntAct/BioGRID) [PMID 26186194, 28514442, 33961781]; LHX3 (IntAct/BioGRID) [PMID 35140242]; LHX4 (IntAct/BioGRID) [PMID 35140242]; MANSC1 (IntAct/BioGRID) [PMID 28514442, 33961781]; MCRS1 (IntAct/BioGRID/HPRD) [PMID 16230350, 17721549, 24981860]; MEAF6 (HPRD) [PMID 16230350]; MORF4L1 (HPRD) [PMID 16230350]; MORF4L2 (HPRD) [PMID 16230350]; MRGBP (HPRD) [PMID 16230350]; MYC (BioGRID) [PMID 30415952]; NFIX (IntAct/BioGRID) [PMID 35140242]; NFKB1 (HPRD) [PMID 2050119]; NFYC (IntAct/BioGRID) [PMID 35140242]; NLE1 (BioGRID) [PMID 37689310]; NR2C2 (BioGRID) [PMID 30463901]; NUP43 (BioGRID) [PMID 37689310]; PAX6 (IntAct/BioGRID) [PMID 35140242]; PML (BioGRID) [PMID 34795231]; PRPS1 (IntAct/BioGRID) [PMID 26186194, 28514442, 33961781]; PRPS2 (BioGRID) [PMID 33961781]; PSMC3 (IntAct/BioGRID) [PMID 26186194, 28514442, 33961781]; PSPC1 (BioGRID) [PMID 35271311]; RAMP2 (HPRD) [PMID 16230350].
NFRKB interacts with RPS16 (BioGRID) [PMID 35271311]; RUVBL1 (IntAct/BioGRID/HPRD) [PMID 16230350, 17721549, 22939629, 28514442, 33961781, 35271311]; RUVBL2 (IntAct/BioGRID/HPRD) [PMID 16230350, 17643375, 17721549, 28514442, 33961781, 35271311]; SNRNP40 (BioGRID) [PMID 37689310]; SPINT2 (IntAct/BioGRID) [PMID 26186194, 28514442, 33961781]; SRCAP (HPRD) [PMID 16230350]; SUPT5H (BioGRID) [PMID 29395067]; TCTE1 (IntAct) [PMID 26638075]; TERF2 (BioGRID) [PMID 20811636]; TERF2IP (BioGRID) [PMID 34079125]; TFPT (BioGRID) [PMID 17721549, 24981860, 33961781]; TIPARP (BioGRID) [PMID 35439318]; TLE3 (BioGRID) [PMID 37689310]; TMEM171 (IntAct/BioGRID) [PMID 28514442]; TMEM52B (IntAct/BioGRID) [PMID 28514442]; TMEM74 (BioGRID) [PMID 33961781]; TNFRSF1B (BioGRID) [PMID 33961781]; TP53 (BioGRID) [PMID 34795231]; TRDMT1 (IntAct/BioGRID) [PMID 21988832]; TRIM37 (BioGRID) [PMID 32908313]; TROAP (HPRD) [PMID 16230350]; TRRAP (HPRD) [PMID 16230350]; UCHL5 (IntAct/BioGRID) [PMID 17721549, 18922472, 19615732, 24981860, 25194926, 25416956 and 7 more]; VPS39 (BioGRID) [PMID 35271311]; VPS72 (HPRD) [PMID 16230350].
NFRKB interacts with XPOT (BioGRID) [PMID 22863883]; YEATS4 (HPRD) [PMID 16230350]; YY1 (IntAct/BioGRID) [PMID 17721549, 24981860, 27705803, 35140242, 35271311]; ZNHIT1 (HPRD) [PMID 16230350].
NFRKB is in a complex with ACTL6A (IntAct/CORUM) [PMID 14681455, 16230350, 20971067, 21303910, 23979016, 24792115 and 5 more]; ACTR5 (IntAct/CORUM) [PMID 14681455, 16230350, 20971067, 21303910, 23979016, 24792115 and 5 more]; ACTR8 (IntAct/CORUM) [PMID 14681455, 16230350, 20971067, 21303910, 23979016, 24792115 and 5 more]; INO80 (IntAct/CORUM) [PMID 14681455, 16230350, 20971067, 21303910, 23979016, 24792115 and 5 more]; INO80B (IntAct/CORUM) [PMID 14681455, 16230350, 20971067, 21303910, 23979016, 24792115 and 5 more]; INO80C (IntAct/CORUM) [PMID 14681455, 16230350, 20971067, 21303910, 23979016, 24792115 and 5 more]; INO80D (IntAct/CORUM) [PMID 14681455, 16230350, 20971067, 21303910, 23979016, 24792115 and 5 more]; INO80E (IntAct/CORUM) [PMID 14681455, 16230350, 20971067, 21303910, 23979016, 24792115 and 5 more]; MCRS1 (IntAct/CORUM) [PMID 14681455, 16230350, 20971067, 21303910, 23979016, 24792115 and 5 more]; RUVBL1 (IntAct/CORUM) [PMID 14681455, 16230350, 20971067, 21303910, 23979016, 24792115 and 5 more]; RUVBL2 (IntAct/CORUM) [PMID 14681455, 16230350, 20971067, 21303910, 23979016, 24792115 and 5 more]; TCF3 (CORUM) [PMID 16230350]; TFPT (IntAct) [PMID 14681455, 20971067, 21303910, 23979016, 24792115, 25016522 and 4 more]; UCHL5 (IntAct) [PMID 14681455, 20971067, 21303910, 23979016, 24792115, 25016522 and 4 more]; YY1 (IntAct) [PMID 14681455, 20971067, 21303910, 23979016, 24792115, 25016522 and 4 more].